Pathway: CD40
Species: Homo sapiens
Database: Institute of Bioinformatics, Enrichment Map gene sets

Genes (20):
CHUK FGR FYN IKBKB JAK3 JUN LCK LYN MAP2K1 MAPK1 MAPK14 MAPK3 MAPK8 MAPK9 MYC NFKBIA PIK3R1 PLCG2 STAT3 SYK
